Gene group: Protein o-mannosyltransferases (POMANT)
Species: Drosophila melanogaster
Database: FlyBase gene groups
Identifier: FBgg0001328
Parent terms: subgroup of Mannosyltransferases (MANT)

Members (6):
- tw (twisted)
- Tmtc2 (Transmembrane O-mannosyltransferase targeting cadherins 2)
- Tmtc3 (Transmembrane O-mannosyltransferase targeting cadherins 3)
- Tmtc4 (Transmembrane O-mannosyltransferase targeting cadherins 4)
- rt (rotated abdomen)
- Tmtc1 (Transmembrane O-mannosyltransferase targeting cadherins 1)
